GO term: conversion of methionyl-tRNA to N-formyl-methionyl-tRNA
Species: Gallus gallus
Database: Gene Ontology annotations
Description: The modification process that results in the conversion of methionine charged on a tRNA(fMet) to N-formyl-methionine-tRNA(fMet).
Identifier: GO:0071951
Parent terms: is a charged-tRNA amino acid modification
Aspect: biological process
Evidence codes: IBA biological aspect of ancestor; IEA electronic annotation

Genes annotated directly (1):
- MTFMT (mitochondrial methionyl-tRNA formyltransferase): involved in, IEA; IBA
